Pineoblastoma
Homo sapiens, Enrichr library Rare Diseases GeneRIF Gene Lists

Set type: genes associated with a disease
Resource: https://www.ncbi.nlm.nih.gov/gene/about-generif

Genes (13):
ASMT, BRAF, CADPS, CCND1, CDH1, CLDN1, CRX, DICER1, FH, PTEN, RB1, SMARCB1, TP53
